regulation of cobalamin catabolic process
Bos taurus, Gene Ontology annotations

Any process that modulates the frequency, rate or extent of cobalamin (vitamin B12) catabolic process.

Identifier: GO:0106064
Parent terms: is a regulation of tetrapyrrole metabolic process
Regulates: regulates cobalamin metabolic process
Aspect: biological process
Evidence codes: IEA electronic annotation

Genes annotated directly (1):
- CLYBL (citramalyl-CoA lyase): involved in, IEA
